Organism: Candida parapsilosis CDC317
Source: Gene Ontology annotations
Aspect: biological process
Evidence codes: IEA electronic annotation

Genes annotated directly (1):
- HSP104 (chaperone ATPase): acts upstream of or within, IEA

Further genes annotated to more specific terms (2):
- CPAR2_701190 (phosphatidylinositol-3-phosphate-binding ubiquitin-protein ligase)
- YUH2 (Yuh2p)

GO term: cellular response to misfolded protein
Any process that results in a change in state or activity of a cell (in terms of movement, secretion, enzyme production, gene expression, etc.) as a result of a misfolded protein stimulus.
Identifier: GO:0071218
Parent terms: is a cellular response to topologically incorrect protein; is a response to misfolded protein
Child terms with annotated genes: cytoplasm protein quality control by the ubiquitin-proteasome system (2)
